Organism: Homo sapiens
Source: Harmonizome dataset GO Cellular Component Annotations 2025
Set type: cellular component
Association: gene-cellular component associations from curated gene annotations
Measurement: association by literature curation

Genes (9):
- CLSTN1 (calsyntenin 1)
- PIK3R5 (phosphoinositide-3-kinase regulatory subunit 5)
- PIK3R2 (phosphoinositide-3-kinase regulatory subunit 2)
- PIK3R3 (phosphoinositide-3-kinase regulatory subunit 3)
- PIK3R6 (phosphoinositide-3-kinase regulatory subunit 6)
- PIK3R1 (phosphoinositide-3-kinase regulatory subunit 1)
- PIK3CA (phosphatidylinositol-4,5-bisphosphate 3-kinase catalytic subunit alpha)
- PIK3CB (phosphatidylinositol-4,5-bisphosphate 3-kinase catalytic subunit beta)
- PIK3CG (phosphatidylinositol-4,5-bisphosphate 3-kinase catalytic subunit gamma)

Gene set: phosphatidylinositol 3-kinase complex, class I
A phosphatidylinositol 3-kinase complex that contains a catalytic and a regulatory subunit of a phosphatidylinositol 3-kinase (PI3K) enzyme, plus one or more adaptor proteins. Class I PI3Ks phosphorylate phosphatidylinositol [PI], phosphatidylinositol-4-phosphate [PI(4)P] and phosphatidylinositol-4,5-bisphosphate [PI(4,5)P2], and are divided into subclasses A and B according to the type of adaptor subunit with which they associate. The class I PI3K subfamily of genes comprises members in vertebrates, worm and fly, but none in yeast. (Gene Ontology, GO_0097651)
Link: http://amigo.geneontology.org/amigo/term/GO:0097651
